Disease: congenital stationary night blindness autosomal dominant 3
Species: Xenopus laevis
Database: Alliance of Genome Resources disease annotations
Description: A congenital stationary night blindness characterized by autosomal dominant inheritance that has material basis in heterozygous mutation in the GNAT1 gene on chromosome 3p21.
Identifier: DOID:0110715
Synonyms: CSNBAD3; Nougaret type congenital stationary night blindness
Parent terms: is a congenital stationary night blindness; is a autosomal dominant disease
Evidence codes: IEA electronic annotation

Associated genes (2):
- gnat1.L (guanine nucleotide binding protein (G protein), alpha transducing activity polypeptide 1 L homeolog): implicated via orthology, IEA based on GNAT1 (Hsa)
- gnat1.S (guanine nucleotide binding protein (G protein), alpha transducing activity polypeptide 1 S homeolog): implicated via orthology, IEA based on GNAT1 (Hsa)
